A172
Homo sapiens, Enrichr library NCI-60 Cancer Cell Lines

Set type: genes highly expressed in a cancer cell line relative to other lines
Resource: http://biogps.org/downloads/

Genes (423):
ACOT9, ACTR8, ADAM17, ADGRA2, ADSS2, AFF1, AGGF1, AHNAK2, AKIP1, ANGEL2, ANK2, ANKRD10, ANXA4, ANXA7, AP3D1, AP3M2, AP3S2, ARFRP1, ARHGAP1, ARHGEF2, ARID4B, ARL4C, ARL8B, ARMC8, ARMH3,
ATF5, ATF6, ATG13, ATMIN, ATP13A2, AVL9, BACH1, BAIAP2, BBS10, BET1L, BHLHE40, BLTP2, BLVRB, BMP1, BRAP, C11orf58, C2orf42, CADM4, CAMSAP2, CANX, CARF, CAVIN2, CBFA2T2, CCPG1, CCSER2,
CCT6B, CD81, CD99, CDK18, CDK20, CDKL3, CDKN1C, CELF1, CERS2, CHST3, CLCN4, CLCN6, CLIC3, CLIP2, CLN8, CLSTN2, CNBP, CNTNAP1, COL3A1, COL5A2, CPLANE1, CRAT, CRNKL1, CSNK1A1, CSTB,
CTF1, CTNS, CTSB, CTSD, CUL2, CUL3, CYB5R1, CYBRD1, CYP2D6, DCAF17, DCTN4, DDHD2, DEDD, DENND2B, DESI2, DGKQ, DKK1, DLGAP4, DNAJB12, DNASE2, DOCK9, DOLK, DPYSL3, DTNA, DYSF,
EDF1, EIF1, EIF1AY, EIF2S2, EIF2S3, ELOB, EPS15L1, EVI2A, F8, FBLN1, FBXL2, FBXO3, FBXO31, FBXO38, FBXW4, G6PC3, GADD45A, GALNS, GARS1, GBA1LP, GGNBP2, GGPS1, GLB1, GLRX2, GNA11,
GNPDA1, GOLGA1, GOLGA7, GPC1, GPM6A, GPNMB, GTF2H1, GTF2IRD1, GTPBP2, GULP1, H2AC11, H2AC6, HEMK2, HFE, HIVEP1, HKDC1, HLCS, HMGXB3, HS3ST3A1, HSD17B6, HSPA9, HSPBAP1, HTR1D, HTR2C, ICOSLG,
IDH1, IDS, IFIT5, IFT22, IFT38, IFT70A, INVS, IQCE, ITIH1, JAKMIP2, JMJD4, KIAA0753, KIFAP3, KLF11, KRCC1, KRTAP5-9, L1CAM, LAMP1, LAMTOR2, LAPTM4A, LARP6, LBH, LDLR, LIFR, LIG4,
LOC100286972, LOC644450, LONP1, LPIN1, LRRC17, LYRM9, MAFG, MAGI2, MAN1B1, MAP1LC3B, MAP3K7CL, MAPKBP1, MBD4, MBNL2, MBOAT7, MBTPS2, MCPH1, MED28, MED8, METTL13, MFAP3, MFSD6, MIOS, MLLT11, MLX,
MLYCD, MMADHC, MMP11, MORC3, MOSPD2, MTMR9, MTSS2, MVB12B, MYL5, MYOM2, NAGLU, NCOA1, NCSTN, NECAB2, NEFL, NEK7, NFE2L1, NFE2L2, NHERF1, NIBAN1, NMT2, NPC1, NPDC1, NR3C2, NSD3,
NTSR2, NUAK1, NUDT18, NUPR1, NXPE3, OGFOD2, OPA1, OPTN, OR10C1, OR2S2, ORAI3, OSBPL11, PAIP1, PALB2, PALM, PARD3, PBLD, PBXIP1, PCDHA3, PCF11, PCYT2, PDE1C, PDGFRB, PEA15, PEX19,
PFKFB2, PFN2, PHLDA3, PI4K2A, PI4KB, PID1, PIGC, PIP4K2A, PKN1, PLEKHM1, PLXND1, PMS2P5, PNMA1, PODXL, POGLUT1, POLR3C, PPM1B, PRKAG2, PRP4K, PSAT1, PSEN2, PSMA1, PSPH, PTGDS, PTGER3,
PTPRR, PTX3, PXDC1, PXDN, RAB11FIP2, RAB29, RAB32, RABEP2, RAD50, RETREG2, RFNG, RGS16, RGS7, RHOBTB1, RHOT1, RIT1, RMC1, RNASEL, RNF103, RNF14, RNF187, RNF6, RRAGB, RRAGD, RRN3,
RS1, RSL1D1, RUFY1, S100A3, S100A4, SARDH, SARS1, SCD, SCNM1, SCRN1, SCRN3, SENP6, SET, SETD4, SGTA, SH3BP2, SH3BP5, SIK1, SIL1, SIRT3, SLC30A1, SLC35G2, SLC36A1, SLC38A7, SLC67A1,
SLC8A1, SLF2, SMARCAL1, SMPD1, SNTA1, SPARC, SPAST, SPHK2, SQSTM1, SRCAP, SRR, SSTR2, STAB1, STAG3L4, STAM, STAT2, STEAP3, STIM1, STRN, STX17, STX4, STX6, SUPT6H, SUPT7L, SUPV3L1,
SYBU, SYT11, TAFAZZIN, TBC1D17, TBC1D9, TBC1D9B, TBX19, TBXA2R, TCEA2, TCTA, TDO2, TFE3, TFPI, TIMM22, TK2, TLE4, TLE5, TLN2, TMBIM1, TMEFF1, TMEM268, TNFRSF10B, TNXB, TOR3A, TOR4A,
TP53, TPSAB1, TPSB2, TRIM23, TRIM38, TRIM52, TRIM68, TRPC1, TSPAN32, TSSC4, TTC1, TTC13, TTTY15, TUBG2, TUFT1, TUSC3, TXNDC9, TXNL4B, UAP1L1, UBAP1, UBE2I, UBXN4, USP36, VAT1, VPS26A,
VPS26C, VPS35L, VPS41, WDR41, WFS1, YPEL5, YY2, ZBED8, ZFAND5, ZFR, ZFY, ZNF133, ZNF134, ZNF148, ZNF211, ZNF263, ZNF271P, ZNF322P1, ZNF446, ZNF500, ZNF614, ZNF79, ZNF8
